# AKAP12

Organism: Homo sapiens
Source: miEAA, miRTarBase mature

microRNAs (21):
hsa-miR-1-3p hsa-miR-181a-5p hsa-miR-183-5p hsa-miR-186-5p hsa-miR-20b-3p hsa-miR-29b-1-5p hsa-miR-3137 hsa-miR-335-5p hsa-miR-365a-3p hsa-miR-365b-3p hsa-miR-3935 hsa-miR-451b hsa-miR-4766-5p hsa-miR-577 hsa-miR-592 hsa-miR-597-5p hsa-miR-6822-3p hsa-miR-6867-5p hsa-miR-760 hsa-miR-8057 hsa-miR-877-3p
